Organism: Xenopus tropicalis
Source: Gene Ontology annotations
Aspect: biological process
Evidence codes: IBA biological aspect of ancestor; IEA electronic annotation

Genes annotated directly (4):
- uqcrq (ubiquinol-cytochrome c reductase complex III subunit VII): acts upstream of or within, IEA | involved in, IBA
- uqcr11 (ubiquinol-cytochrome c reductase, complex III subunit XI): acts upstream of or within, IEA
- uqcrh (ubiquinol-cytochrome c reductase hinge protein): acts upstream of or within, IEA | involved in, IBA
- uqcr10 (ubiquinol-cytochrome c reductase, complex III subunit X): acts upstream of or within, IEA

Genes annotated directly: involved in, IBA (5):
- cyc1 (cytochrome c-1)
- cycs (cytochrome c, somatic)
- mt-cyb
- uqcrb (ubiquinol-cytochrome c reductase binding protein)
- uqcrfs1 (ubiquinol-cytochrome c reductase, Rieske iron-sulfur polypeptide 1)

GO term: mitochondrial electron transport, ubiquinol to cytochrome c
The transfer of electrons from ubiquinol to cytochrome c that occurs during oxidative phosphorylation, mediated by the multisubunit enzyme known as complex III.
Identifier: GO:0006122
Parent terms: is a aerobic electron transport chain; part of mitochondrial ATP synthesis coupled electron transport
